Organism: Saccharomyces cerevisiae S288C
Source: Gene Ontology annotations
Aspect: biological process
Evidence codes: IBA biological aspect of ancestor; IDA direct assay

Genes annotated directly (1):
- CRC1 (carnitine:acyl carnitine antiporter): involved in, IDA PMID:10545096; IBA

Further genes annotated to more specific terms (1):
HNM1

GO term: carnitine transmembrane transport
The directed movement of carnitine across a membrane.
Identifier: GO:1902603
Parent terms: is a carnitine transport; is a transmembrane transport
Child terms with annotated genes: (R)-carnitine transmembrane transport (1)
